brood size variant WBPhenotype:0000673
Caenorhabditis elegans, WormEnrichr library Phenotypes WormBase 2018

Set type: genes associated with a phenotype

Genes (26):
age-1 apa-2 asp-1 bre-1 bre-2 bre-3 bre-4 car-1 cav-2 cnb-1 daf-2 drsh-1 dyf-13 fhod-1 gpx-1 ife-4 immt-2 ipp-5 lfe-2 oef-1 pam-1 paqr-2 pek-1 rog-1 tax-6
tra-3
